sclerosis of metaphyses of the upper limbs
Homo sapiens, Harmonizome dataset GWASdb SNP-Phenotype Associations

Link: http://jjwanglab.org/gwasdb/gwasdb2/gwasdb2/go_trait/HP:0003854
Set type: phenotype
Association: gene-phenotype associations by manual GWAS curation
Measurement: genetic association by data aggregation from genome-wide association and other genetic association studies

Genes (365):
HLA-DRA, IL23R, STAT4, TSBP1, LPP, ATG16L1, NOTCH4, TNXB, BLTP1, OTUD3, ATXN2, ITGAM, HLA-DPA1, ERBB3, BAG6, TAP2, MCCD1, CARINH, HLA-F-AS1, EHMT2, CLEC16A, HLA-DMB, C2, NAA25, CD58,
NKX2-3, ETS1, CTSH, HLA-DQA2, HLA-DQB2, HLA-DRB4, IL13, EVI5, TAGAP, ZGPAT, CFB, TRAF1, TNFRSF1A, TNFSF14, AHI1, TNPO3, LACC1, BTNL2, PUS10, TNIP1, HLA-DQA1, TNFAIP3, GSDMB, CEP43, MST1,
MMEL1, BACH2, GLIS3, ANKRD55, CD86, SIRPG, IL2RA, HLA-DMA, CCR6, CD69, IFIH1, PRKD2, CYP24A1, METTL1, CDSN, PSORS1C1, POU5F1, CTLA4, CBLB, STAT3, SP140, PTPN2, TNFSF15, TCF19, SLC30A7,
KIF1B, BANK1, RNF5, BRD2, NCOA5, SPRED2, PPT2, CDKAL1, ZMIZ1, STAT2, LOC100506459, ITLN1, JAZF1, INAVA, ATXN2L, AGAP2, HORMAD2, SBNO2, DHX16, ICOSLG, AGER, TIMMDC1, MALT1, CD247, CD6,
IGF2, PHRF1, DKKL1, MAPK1, ZNF767P, SKAP2, ICOS, RNASEL, HLA-DPB1, PXK, PLEK, PVT1, ARHGAP31, CD40, CLECL1, CD226, SPATA2, MPV17L2, MERTK, C6orf15, ADAD1, SLC15A2, UBASH3A, BATF, CIMAP1B,
IL7R, CTNNA3, MLANA, ZFP90, LOC100506047, SLC44A4, IL17REL, MACIR, FAM107A, HLA-F, RPS6KB1, KCNMA1, ZBTB46, MANBA, SOX5, PRRC2A, HSPA1L, WHR1, MGAT5, EPS15L1, SKIC2, HCG22, HACE1, PRKRA, SPEF2,
LOC100294145, NELFE, SAE1, AK5, SUMF1, MSH5, MPHOSPH9, MYNN, SNHG28, TMEM39A, CLSTN2, SYK, GRB10, ARHGEF10, GPC5, PVR, ZNF433, KIF21B, VAV2, TRIM31, KANK1, MUCL3, LINC01551, ASAP1, PDZRN4,
CSMD1, LEKR1, NDFIP1, DNAJB11, RAPGEF5, RPL5, RREB1, RELN, FCRL3, NRXN1, MOG, C1GALT1, ALPK2, TRIM2, EGFL6, CHST12, PLCL2, NLRP11, CARMIL1, SLC24A3, TIAM1, TOGARAM2, TLL1, PCSK5, YWHAG,
MET, AXDND1, OPCML, TG, KPNB1, IL12A, LOC100506023, NCKAP5, GPR75-ASB3, SAMD12, VTI1A, POPDC3, POU2F3, FHIT, DDX39B, IMMP2L, HSDL1, ETV6, CDH18, PCDH7, DYSF, DIPK1A, ELMO1, ERBB4, PHACTR2,
HS6ST3, TRIM10, HDAC9, SDCBP2, NXN, TBC1D4, CLDN14, RNF213, PARD3B, TNKS, SMAD3, EFNA5, APBB1IP, MCTP2, CNDP2, GRM7, DGKQ, DPPA2, PKIA, HEMK1, RBMS3, CCHCR1, MAML3, GATC, CYFIP1,
NKAIN2, ALDH1A2, EVA1A, HSD17B2, CD300A, ZNF423, NSD1, CASK, COL27A1, SLIT3, NPHS2, DENND1A, ERG, TGFBR3, LRRC4C, PSORS1C2, ANKRD26P3, GRIK1, NRG1, GALNT17, CTNND2, STX8, E2F5, MAGEB10, TNP2,
RBFOX1, TRAPPC9, ST6GALNAC3, LOC388210, CACNA2D1, CPVL, MUC22, PTCHD1-AS, CPE, KSR2, ARHGEF12, CADM2, MUC21, SYN3, ZBTB20, CRACD, CPNE4, AACS, RIN2, BABAM2, ARHGEF3, TRIM26, ASB3, APOM, DNAAF4,
A2ML1, PLXNA2, CNTN6, ROBO2, OSBP2, NCF4, IL6, EPHA6, SFSWAP, LOC158435, RPS6KA1, ARHGAP17, PPP3CA, ZFP69, IL7, RAB3B, HNRNPLL, RRP1B, ALK, ARMC9, GFI1, AGBL1, KDM4C, TSPAN16, IRAK2,
GRIK4, GIMAP1-GIMAP5, DSCAML1, NOL10, TENM4, CENPM, AGPAT1, CHODL, RSPO2, NPAS3, C1QB, SUSD3, DOCK2, SORBS2, CADPS2, FBXO32, USP8, HPGDS, DNM3, LRRK1, UNC5B, PTGER3, CTNNA2, ICAM3, PDZD2,
CDH11, TTYH2, IL12RB2, HAPLN1, COL25A1, PAK5, TAFA1, MXD1, HDGFL3, DIAPH1, CYB5B, LOC440600, KLRB1, DSCAM, STK39
